Relations of Homo sapiens THOC7 in curated interaction databases, through Pathway Commons

THOC7 interacts with AATF (BioGRID) [PMID 31363146]; ACBD5 (BioGRID) [PMID 34079125]; ADAR (IntAct/BioGRID) [PMID 26496610]; AGTR1 (BioGRID) [PMID 26186194]; AKAP17A (IntAct/BioGRID) [PMID 26496610]; ALKBH5 (IntAct/BioGRID) [PMID 26496610]; ALYREF (IntAct/BioGRID) [PMID 15998806, 17190602, 26496610, 30833792, 35831314]; ANAPC2 (BioGRID) [PMID 34079125]; ARGLU1 (IntAct) [PMID 30698747]; ARHGAP26 (IntAct/BioGRID) [PMID 32203420]; ATG16L1 (BioGRID) [PMID 30196744]; BCL2L2 (IntAct/BioGRID) [PMID 26496610]; BCL2L2-PABPN1 (IntAct/BioGRID) [PMID 26496610]; BCLAF1 (IntAct/BioGRID) [PMID 26496610]; BORCS6 (BioGRID) [PMID 34079125]; BTF3 (BioGRID) [PMID 33644029]; C19orf47 (IntAct/BioGRID) [PMID 26496610]; CCDC14 (BioGRID) [PMID 24613305]; CCDC146 (IntAct/BioGRID) [PMID 32296183]; CCDC9 (IntAct/BioGRID) [PMID 26496610]; CCDC9B (IntAct/BioGRID) [PMID 26496610]; CDC42BPG (BioGRID) [PMID 35831314]; CHD3 (IntAct/BioGRID/HPRD) [PMID 16169070]; CHTOP (IntAct/BioGRID) [PMID 26496610]; CKAP4 (BioGRID) [PMID 21988832].
THOC7 interacts with CLTA (BioGRID) [PMID 35271311]; CPSF6 (BioGRID) [PMID 35271311]; DCTN2 (BioGRID) [PMID 34079125]; DDX17 (IntAct/BioGRID) [PMID 26496610]; DDX39A (IntAct/BioGRID) [PMID 26496610]; DDX39B (IntAct/BioGRID) [PMID 15998806, 17190602, 26496610, 27684187, 33961781, 35271311]; DHX9 (IntAct/BioGRID) [PMID 26496610]; E2F4 (BioGRID) [PMID 35253629]; ECPAS (BioGRID) [PMID 35271311]; EIF4A3 (IntAct/BioGRID) [PMID 26496610]; ENG (IntAct/BioGRID) [PMID 31540324]; ENO1 (BioGRID) [PMID 22658674]; FYTTD1 (IntAct/BioGRID) [PMID 26496610]; GNAZ (BioGRID) [PMID 26186194]; GOT2 (IntAct/BioGRID/HPRD) [PMID 16169070]; H4C1 (BioGRID) [PMID 30804502]; H4C11 (BioGRID) [PMID 30804502]; H4C12 (BioGRID) [PMID 30804502]; H4C13 (BioGRID) [PMID 30804502]; H4C14 (BioGRID) [PMID 30804502]; H4C15 (BioGRID) [PMID 30804502]; H4C16 (BioGRID) [PMID 30804502]; H4C2 (BioGRID) [PMID 30804502]; H4C3 (BioGRID) [PMID 30804502]; H4C4 (BioGRID) [PMID 30804502].
THOC7 interacts with H4C5 (BioGRID) [PMID 30804502]; H4C6 (BioGRID) [PMID 30804502]; H4C8 (BioGRID) [PMID 30804502]; H4C9 (BioGRID) [PMID 30804502]; KRT19 (BioGRID) [PMID 34079125]; LMNB1 (BioGRID) [PMID 35271311]; MED22 (BioGRID) [PMID 12584197]; MED8 (BioGRID/HPRD) [PMID 12584197]; MNS1 (IntAct/BioGRID) [PMID 32296183]; MOV10 (BioGRID) [PMID 22658674]; MRPL12 (IntAct/BioGRID) [PMID 28514442, 33961781]; MYC (BioGRID) [PMID 35013218]; MYCN (BioGRID) [PMID 35013218]; NCBP3 (IntAct/BioGRID) [PMID 26382858, 26496610, 32960270]; NDC80 (IntAct/BioGRID) [PMID 32296183]; NIF3L1 (BioGRID) [PMID 12951069]; NXF1 (BioGRID) [PMID 22658674, 35831314]; ODF2 (IntAct) [PMID 35709258]; PGRMC2 (HPRD) [PMID 12951069]; POLDIP3 (IntAct/BioGRID) [PMID 26496610]; PPIP5K2 (BioGRID) [PMID 22939629]; PPP1R2 (IntAct/BioGRID) [PMID 26496610]; PRP4K (BioGRID) [PMID 35271311]; PSPC1 (BioGRID) [PMID 35271311]; RAF1 (BioGRID) [PMID 36244648].
THOC7 interacts with RBM27 (IntAct/BioGRID) [PMID 26496610]; RBM33 (IntAct/BioGRID) [PMID 26496610, 35271311]; RBM39 (BioGRID) [PMID 35271311]; RBM42 (BioGRID) [PMID 35271311]; RBM8A (IntAct/BioGRID) [PMID 26496610, 35271311]; RNF40 (BioGRID) [PMID 35271311]; RPA1 (BioGRID) [PMID 24332808]; RPA2 (BioGRID) [PMID 24332808]; RPA3 (BioGRID) [PMID 24332808]; RTCB (BioGRID) [PMID 35271311]; S100A13 (BioGRID) [PMID 22939629]; SARNP (IntAct/BioGRID) [PMID 26496610, 35831314]; SCAF1 (IntAct/BioGRID) [PMID 26496610]; SCARB2 (IntAct/BioGRID) [PMID 30833792]; SEPTIN10 (BioGRID) [PMID 34079125]; SF3A1 (BioGRID) [PMID 35271311]; SF3B1 (BioGRID) [PMID 35271311]; SHMT2 (BioGRID) [PMID 22658674]; SMARCD1 (IntAct/BioGRID) [PMID 32296183]; SNRNP70 (BioGRID) [PMID 29802200]; SNRPA (BioGRID) [PMID 35271311]; SNRPB (BioGRID) [PMID 35271311]; SNRPC (BioGRID) [PMID 35271311]; SNRPF (BioGRID) [PMID 35271311]; SSRP1 (BioGRID) [PMID 35271311].
THOC7 interacts with SWSAP1 (IntAct) [PMID 31665741]; THOC1 (IntAct/BioGRID) [PMID 19059247, 22939629, 26344197, 26496610, 28514442, 29395067 and 1 more]; THOC2 (IntAct/BioGRID) [PMID 15998806, 22939629, 23222130, 26344197, 26496610, 35831314]; THOC3 (IntAct/BioGRID) [PMID 22939629, 26344197, 26496610, 28514442, 33961781, 35831314]; THOC5 (IntAct/BioGRID/HPRD) [PMID 15998806, 19059247, 22939629, 26344197, 26496610, 35831314]; THOC6 (IntAct/BioGRID) [PMID 22939629, 26344197, 26496610]; TLE2 (BioGRID) [PMID 37689310]; TLE3 (BioGRID) [PMID 37689310]; TNFAIP6 (BioGRID) [PMID 33961781]; TOP1 (BioGRID) [PMID 35271311]; TP53BP1 (IntAct/BioGRID) [PMID 29656893]; TRMT112 (BioGRID) [PMID 22939629]; TSG101 (IntAct) [PMID 19549727]; UBE3C (BioGRID) [PMID 22939629]; USP13 (BioGRID) [PMID 22939629]; VIM (BioGRID) [PMID 22939629]; WDR36 (BioGRID) [PMID 22939629]; YY1 (IntAct/BioGRID) [PMID 35140242]; ZC3H11A (IntAct/BioGRID) [PMID 26496610, 35831314]; ZC3H14 (IntAct/BioGRID) [PMID 26496610]; ZC3H15 (BioGRID) [PMID 22939629]; ZC3H18 (BioGRID) [PMID 29298432]; ZCRB1 (BioGRID) [PMID 22939629]; ZNF606 (BioGRID) [PMID 22939629]; ZPR1 (BioGRID) [PMID 22939629].
THOC7 interacts with ZRANB1 (BioGRID) [PMID 35944360].
THOC7 is in a complex with ACIN1 (CORUM) [PMID 12226669]; ALYREF (IntAct/CORUM) [PMID 12226669, 14681455, 15998806, 33191911]; AQR (CORUM) [PMID 12226669]; BCAS2 (CORUM) [PMID 12226669]; BUD13 (CORUM) [PMID 12226669]; BUD31 (CORUM) [PMID 12226669]; CACTIN (CORUM) [PMID 12226669]; CD2BP2 (CORUM) [PMID 12226669]; CDC40 (CORUM) [PMID 12226669]; CDC5L (CORUM) [PMID 12226669]; CDK12 (CORUM) [PMID 12226669]; CFAP20 (CORUM) [PMID 12226669]; CHTOP (IntAct) [PMID 14681455, 33191911]; CIRBP (CORUM) [PMID 12226669]; CPSF6 (CORUM) [PMID 12226669]; CRNKL1 (CORUM) [PMID 12226669]; CTNNBL1 (CORUM) [PMID 12226669]; CWC15 (CORUM) [PMID 12226669]; CWC22 (CORUM) [PMID 12226669]; DDX17 (CORUM) [PMID 12226669]; DDX23 (CORUM) [PMID 12226669]; DDX39A (IntAct) [PMID 14681455, 33191911]; DDX39B (IntAct/CORUM) [PMID 12226669, 14681455, 15998806, 33191911]; DDX3X (CORUM) [PMID 12226669]; DDX41 (CORUM) [PMID 12226669].
THOC7 is in a complex with DDX46 (CORUM) [PMID 12226669]; DDX5 (CORUM) [PMID 12226669]; DHX15 (CORUM) [PMID 12226669]; DHX16 (CORUM) [PMID 12226669]; DHX38 (CORUM) [PMID 12226669]; DHX8 (CORUM) [PMID 12226669]; DHX9 (CORUM) [PMID 12226669]; DNAJC8 (CORUM) [PMID 12226669]; EFTUD2 (CORUM) [PMID 12226669]; EIF4A3 (CORUM) [PMID 12226669]; ERH (IntAct) [PMID 14681455, 33191911]; ESS2 (CORUM) [PMID 12226669]; FYTTD1 (IntAct) [PMID 14681455, 33191911]; HTATSF1 (CORUM) [PMID 12226669]; IGF2BP3 (CORUM) [PMID 12226669]; IK (CORUM) [PMID 12226669]; ISY1 (CORUM) [PMID 12226669]; LSM2 (CORUM) [PMID 12226669]; LSM3 (CORUM) [PMID 12226669]; LSM4 (CORUM) [PMID 12226669]; LSM6 (CORUM) [PMID 12226669]; LSM7 (CORUM) [PMID 12226669]; LUC7L3 (CORUM) [PMID 12226669]; LUZP4 (IntAct) [PMID 14681455, 33191911]; MAGOH (CORUM) [PMID 12226669].
THOC7 is in a complex with MFAP1 (CORUM) [PMID 12226669]; MOV10 (CORUM) [PMID 12226669]; MTREX (CORUM) [PMID 12226669]; NCBP1 (CORUM) [PMID 12226669]; NCBP2 (CORUM) [PMID 12226669]; NCBP3 (IntAct) [PMID 14681455, 33191911]; NUDT21 (CORUM) [PMID 12226669]; PABPC1 (CORUM) [PMID 12226669]; PAXBP1 (CORUM) [PMID 12226669]; PLRG1 (CORUM) [PMID 12226669]; POLDIP3 (IntAct) [PMID 14681455, 33191911]; PPIE (CORUM) [PMID 12226669]; PPIH (CORUM) [PMID 12226669]; PPIL1 (CORUM) [PMID 12226669]; PPIL2 (CORUM) [PMID 12226669]; PPIL3 (CORUM) [PMID 12226669]; PPM1G (CORUM) [PMID 12226669]; PPWD1 (CORUM) [PMID 12226669]; PRP4K (CORUM) [PMID 12226669]; PRPF18 (CORUM) [PMID 12226669]; PRPF19 (CORUM) [PMID 12226669]; PRPF3 (CORUM) [PMID 12226669]; PRPF31 (CORUM) [PMID 12226669]; PRPF4 (CORUM) [PMID 12226669]; PRPF40A (CORUM) [PMID 12226669].
THOC7 is in a complex with PRPF6 (CORUM) [PMID 12226669]; PRPF8 (CORUM) [PMID 12226669]; PUF60 (CORUM) [PMID 12226669]; RBM15 (CORUM) [PMID 12226669]; RBM17 (CORUM) [PMID 12226669]; RBM22 (CORUM) [PMID 12226669]; RBM25 (CORUM) [PMID 12226669]; RBM39 (CORUM) [PMID 12226669]; RBM8A (CORUM) [PMID 12226669]; RNPS1 (CORUM) [PMID 12226669]; SARNP (IntAct) [PMID 14681455, 33191911]; SART1 (CORUM) [PMID 12226669]; SF1 (CORUM) [PMID 12226669]; SF3A1 (CORUM) [PMID 12226669]; SF3A2 (CORUM) [PMID 12226669]; SF3A3 (CORUM) [PMID 12226669]; SF3B1 (CORUM) [PMID 12226669]; SF3B2 (CORUM) [PMID 12226669]; SF3B3 (CORUM) [PMID 12226669]; SF3B4 (CORUM) [PMID 12226669]; SF3B6 (CORUM) [PMID 12226669]; SLU7 (CORUM) [PMID 12226669]; SMNDC1 (CORUM) [PMID 12226669]; SMU1 (CORUM) [PMID 12226669]; SNRNP200 (CORUM) [PMID 12226669].
THOC7 is in a complex with SNRNP27 (CORUM) [PMID 12226669]; SNRNP40 (CORUM) [PMID 12226669]; SNRNP70 (CORUM) [PMID 12226669]; SNRPA (CORUM) [PMID 12226669]; SNRPA1 (CORUM) [PMID 12226669]; SNRPB (CORUM) [PMID 12226669]; SNRPB2 (CORUM) [PMID 12226669]; SNRPC (CORUM) [PMID 12226669]; SNRPD1 (CORUM) [PMID 12226669]; SNRPD2 (CORUM) [PMID 12226669]; SNRPD3 (CORUM) [PMID 12226669]; SNRPE (CORUM) [PMID 12226669]; SNRPF (CORUM) [PMID 12226669]; SNRPG (CORUM) [PMID 12226669]; SNU13 (CORUM) [PMID 12226669]; SNW1 (CORUM) [PMID 12226669]; SPEN (CORUM) [PMID 12226669]; SRRM1 (CORUM) [PMID 12226669]; SRRM2 (CORUM) [PMID 12226669]; SRRT (CORUM) [PMID 12226669]; SRSF1 (CORUM) [PMID 12226669]; SRSF11 (CORUM) [PMID 12226669]; SRSF2 (CORUM) [PMID 12226669]; SRSF3 (CORUM) [PMID 12226669]; SRSF4 (CORUM) [PMID 12226669].
THOC7 is in a complex with SRSF5 (CORUM) [PMID 12226669]; SRSF6 (CORUM) [PMID 12226669]; SRSF7 (CORUM) [PMID 12226669]; SRSF9 (CORUM) [PMID 12226669]; SYF2 (CORUM) [PMID 12226669]; TCERG1 (CORUM) [PMID 12226669]; TFIP11 (CORUM) [PMID 12226669]; THOC1 (IntAct/CORUM) [PMID 12226669, 14681455, 15833825, 15998806, 33191911]; THOC2 (IntAct/CORUM) [PMID 12226669, 14681455, 15833825, 15998806, 33191911]; THOC3 (IntAct/CORUM) [PMID 12226669, 14681455, 15833825, 15998806, 33191911]; THOC5 (IntAct/CORUM) [PMID 12226669, 14681455, 15833825, 15998806, 33191911]; THOC6 (IntAct/CORUM) [PMID 12226669, 14681455, 15833825, 15998806, 33191911]; TRA2B (CORUM) [PMID 12226669]; TRIR (CORUM) [PMID 12226669]; TXNL4A (CORUM) [PMID 12226669]; U2AF1 (CORUM) [PMID 12226669]; U2AF2 (CORUM) [PMID 12226669]; U2SURP (CORUM) [PMID 12226669]; USP39 (CORUM) [PMID 12226669]; VIRMA (CORUM) [PMID 12226669]; WBP11 (CORUM) [PMID 12226669]; WTAP (CORUM) [PMID 12226669]; XAB2 (CORUM) [PMID 12226669]; ZC3H11A (IntAct) [PMID 14681455, 33191911]; ZNF207 (CORUM) [PMID 12226669].